adenine phosphoribosyltransferase deficiency
Caenorhabditis elegans, Alliance of Genome Resources disease annotations

A purine-pyrimidine metaobolic disorder characterized by the formation 2,8-dihydroxyadenine stones and renal failure secondary to intratubular crystalline precipitation and has material basis in homozygous or compound heterozygous mutation in the gene encoding adenine phosphoribosyltransferase (APRT) on chromosome 16q24.

Identifier: DOID:0060350
Synonyms: 2,8-Dihydroxyadenine Urolithiasis; 2,8-Dihydroxyadeninuria; APRTD; APRT Deficiency; APRT-RELATED CONDITION; APRT-RELATED DISORDERS
Parent terms: is a autosomal recessive disease; is a urolithiasis; is a purine-pyrimidine metabolic disorder
Evidence codes: IEA electronic annotation

Associated genes (1):
- aprt-1 (Adenine phosphoribosyltransferase): implicated via orthology, IEA based on APRT (Hsa), Aprt (Mmu)
